Organism: Mus musculus
Source: miEAA, miRTarBase mature

microRNAs (1):
mmu-miR-3971

microRNA set: Hoxd9
